GO term: resorcinol metabolic process
Species: Dictyostelium discoideum
Database: Gene Ontology annotations
Description: The chemical reactions and pathways involving resorcinol (C6H4(OH)2), a benzene derivative with many applications, including dyes, explosives, resins and as an antiseptic.
Identifier: GO:0019505
Synonyms: 1,3-benzenediol metabolic process; 1,3-benzenediol metabolism; 1,3-dihydroxybenzene metabolic process; 1,3-dihydroxybenzene metabolism; resorcinol metabolism
Parent terms: is a phenol-containing compound metabolic process
Aspect: biological process
Evidence codes: IDA direct assay; IMP mutant phenotype

Genes annotated directly (1):
- stlA (beta-ketoacyl synthase family protein): acts upstream of or within, IMP PMID:21438914 | involved in, IDA PMID:18252726
